Organism: Rattus norvegicus
Source: Rat Genome Database disease ontology annotations
Evidence codes: IDA direct assay; IEP expression pattern; ISO sequence orthology

Genes annotated directly (42):
- Cyp1a1 (cytochrome P450, family 1, subfamily a, polypeptide 1): IEP PMID:23887904
- Gsn (gelsolin): ameliorates, ISO PMID:19246681
- Akt1 (AKT serine/threonine kinase 1): ISO from CTD PMID:39477182 | treatment, IEP PMID:18656339
- Casp3 (caspase 3): ameliorates, ISO PMID:25726944
- Myh6 (myosin heavy chain 6): ISO from CTD PMID:31078745
- Agtr1a (angiotensin II receptor, type 1a): IEP PMID:18252761
- Map3k5 (mitogen-activated protein kinase kinase kinase 5): ISO PMID:14665690
- Smad2 (SMAD family member 2): ISO from CTD PMID:16635409 | ameliorates, ISO PMID:25726944
- Mfn2 (mitofusin 2): ISO from CTD PMID:20886221
- Bax (BCL2 associated X, apoptosis regulator): ameliorates, ISO PMID:25726944
- Fis1 (fission, mitochondrial 1): ISO from CTD PMID:20886221
- Hif1a (hypoxia inducible factor 1 subunit alpha): IEP PMID:23887904
- Nppa (natriuretic peptide A): ISO from CTD PMID:20886221 | ameliorates, ISO PMID:25726944
- Agt (angiotensinogen): ISO from CTD PMID:29353218
- Adra1a (adrenoceptor alpha 1A): ISO from CTD PMID:20668454
- Nos1 (nitric oxide synthase 1): ISO from CTD PMID:16344403
- Opa1 (OPA1, mitochondrial dynamin like GTPase): ISO from CTD PMID:20886221
- Hand2 (heart and neural crest derivatives expressed 2): ISO from CTD PMID:29394407
- Ace2 (angiotensin converting enzyme 2): treatment, IEP PMID:18223026; ISO PMID:20507236; ISO PMID:22340266
- Bcl2 (BCL2, apoptosis regulator): ameliorates, ISO PMID:25726944
- Dstn (destrin, actin depolymerizing factor): ISO from CTD PMID:29394407
- Nppb (natriuretic peptide B): ISO from CTD PMID:29394407 | ameliorates, ISO PMID:25726944
- Ace (angiotensin I converting enzyme): treatment, IDA PMID:18223026
- Axin2 (axin 2): ISO from CTD PMID:29394407
- Mir140 (microRNA 140): ameliorates, IEP PMID:28922712
- Tbx20 (T-box transcription factor 20): ISO from CTD PMID:29394407
- Rock2 (Rho-associated coiled-coil containing protein kinase 2): ISO from CTD PMID:29394407
- Gata4 (GATA binding protein 4): ISO from CTD PMID:29394407
- Slc9a1 (solute carrier family 9 member A1): ISO from CTD PMID:20886221
- Vegfa (vascular endothelial growth factor A): IEP PMID:23887904
- Lep (leptin): ISO from CTD PMID:38906502
- Ahr (aryl hydrocarbon receptor): IEP PMID:23887904
- Tgfb1 (transforming growth factor, beta 1): ISO from CTD PMID:16635409
- Ltbp2 (latent transforming growth factor beta binding protein 2): ISO PMID:31364721
- Smad3 (SMAD family member 3): ISO from CTD PMID:16635409 | ameliorates, ISO PMID:25726944
- Tnnt2 (troponin T2, cardiac type): IEP PMID:23887904
- Nfe2l2 (NFE2 like bZIP transcription factor 2): ISO from CTD PMID:29353218
- Kcnn4 (potassium calcium-activated channel subfamily N member 4): ameliorates, ISO PMID:26160442
- Gdf1 (growth differentiation factor 1): ameliorates, ISO PMID:25726944
- Tcf7l2 (transcription factor 7 like 2): ISO from CTD PMID:29394407
- Ctnnb1 (catenin beta 1): ISO from CTD PMID:29394407
- Sirt6 (sirtuin 6): ISO from CTD PMID:34713381

Disease: Ventricular Remodeling
The geometric and structural changes that the HEART VENTRICLES undergo, usually following MYOCARDIAL INFARCTION. It comprises expansion of the infarct and dilatation of the healthy ventricle segments. While most prevalent in the left ventricle, it can also occur in the right ventricle.
Identifier: DOID:9007174
Synonyms: Left Ventricle Remodeling; Left Ventricle Remodelings; Left Ventricular Remodeling; Left Ventricular Remodelings; Ventricle Remodeling; Ventricle Remodelings
Parent terms: is a Anatomical Pathological Conditions
